# GOMF_KINASE_REGULATOR_ACTIVITY

Organism: Homo sapiens
Source: MSigDB 2026.2.Hs, GO molecular function

kinase regulator activity

Members (305):
NBN, DUS2, PARP8, MT3, PAK1IP1, SLC27A1, CCNH, EEF1A1, EGFR, PRKD1, CCNJL, WNK1, MAPK8IP2, TESK1, ABL1, SH3GLB1, EPO, MALT1, CIMAP3, SAP30BP, ERCC6, DUSP3, HTRA2, PJA2, HYAL2,
PPP5C, CIT, CCNT1, ETAA1, NPM1, CCNO, CCNI, TOM1L1, TOPBP1, PRKAR1B, HSPA5, AJUBA, MOB2, MOB3B, MADD, KLF4, CAMK2N1, PIM1, RAB29, FERMT2, MOB3C, CCNE2, MAPRE3, PIK3IP1, WNT11,
DAB2IP, AKT1S1, CCNI2, MAPK8IP1, MAP3K13, ALKAL2, BCL10, RGCC, SPDYA, PRKAR1A, ADIPOQ, RANBP2, QARS1, RHOH, IRS2, PRKAG2, RAC2, RPTOR, PARP16, PRKCH, TAB1, YWHAB, PTPRC, ANKRD54, CCNA1,
GSKIP, GHRL, TRIB1, SPRY4, RUBCN, NGF, CDKN2D, GCKR, CDKN1C, CD24, GSTP1, GMFB, IL6ST, CEP43, RHEBL1, KIDINS220, PARVA, CCNYL1, GHR, CCNG2, PRKAR2B, SPRY2, IRGM, NRG3, PIK3R5,
STRADB, DUSP22, RAD50, NEK9, ALS2, DBF4B, CDKN2A, RPLP1, PRKAG1, TRIB3, PRR5L, IGF2, CKS2, DBF4, CDKN1B, PREX1, ERBB3, SPRED1, INKA1, AGRN, TAOK1, DAXX, ALK, CCNA2, ATG14,
HEXIM2, AHSG, AXIN1, CCNC, CCND1, IQGAP1, CDK5R2, AFAP1L2, GPRC5D, CKS1B, HTR2A, MTCP1, PPP1R1B, LRP6, ALKAL1, NRG1, GRM5, SPRY1, CDKN2B, CALM3, PPEF2, PRKAR2A, TRIM27, CCND3, CCNK,
FLT3, ATG13, PREX2, RACK1, BTC, PRKRIP1, CALM2, CDKN1A, SOCS1, WASHC1, WDR91, CCNB3, DEPTOR, AKT1, SPRED2, PIK3R1, TREM2, EREG, PTPRB, INCA1, MAP2K2, CCNB2, EGF, STAP1, CASP3,
MBIP, CDC37, GREM1, WDR81, MOB3A, SH3BP5, CIB1, ITSN1, CCNYL2, SAV1, HSP90AB1, CCNP, GPRC5B, GCN1, DNAJC3, MLST8, NOLC1, FAM20A, CAV1, CCNB1, PRKAG3, STK3, VEGFA, PIK3R6, TCL1A,
SPRY3, CDKN2C, TGFBR2, LAMTOR3, CNOT12, AGAP2, MAP2K1, CCNYL1B, ACVR2B, CCNJ, PIK3CA, ANKRD42, HEXIM1, CCNT2, DELE1, SNCA, CALM1, ANGPT4, TAOK2, INSR, APC, MOB1B, TAOK3, ABI1, TGFB1,
PKIA, MACROH2A1, SFN, TCL1B, CCNQ, HBEGF, MNAT1, ITPRIP, LILRB4, CXCL10, RHEB, GPRC5C, KAT2B, CDK5R1, MAP3K20, IBTK, CSNK2B, CAB39L, INKA2, CCNL1, RASIP1, PAK2, DGKQ, EFNA5, HSPB1,
TPX2, ANKLE2, RICTOR, PIK3R2, SMCR8, DAZAP2, PDE8A, MOB1A, CCND2, PIK3R3, MARK2, NCK1, CD40LG, STRADA, CCNE1, GMFG, CAB39, SAMD15, STK11, ATAD3A, PKIG, PARP6, CCNL2, CCDC88A, CCL5,
CCNY, DDX3X, SRC, NCKAP1L, PKIB, AREG, CCKBR, LTK, CDK4, HMGB1, PRKCD, SOCS3, CCNF, GPRC5A, STK4, DUSP19, CAMK2N2, IL2, LTF, FAF1, PYDC1, RAB13, TTN, MAP3K12, PRR5,
CCNG1, CNPPD1, PPP2R5A, BCCIP, YWHAG

Exact source: GO:0019207
